hypoblast
Danio rerio, FishEnrichr library Anatomy GeneRIF

Set type: genes linked to the term through PubMed papers that mention both

Genes (27):
- bmp2b (bone morphogenetic protein 2b)
- calcr (calcitonin receptor)
- cyp26a1 (cytochrome P450 family 26 subfamily A member 1)
- dyrk1b (dual specificity tyrosine phosphorylation regulated kinase 1B)
- foxa2 (forkhead box A2)
- foxa3 (forkhead box A3)
- foxd3 (forkhead box D3)
- foxi1 (forkhead box i1)
- fzd2 (frizzled class receptor 2)
- fzd9b (frizzled class receptor 9b)
- her1 (hairy-related 1)
- isl2a (ISL LIM homeobox 2a)
- msgn1 (mesogenin 1)
- ncln (nicalin)
- nomo (nodal modulator)
- snai1a (snail family zinc finger 1a)
- snai1b (snail family zinc finger 1b)
- sox18 (SRY-box transcription factor 18)
- sox7 (SRY-box transcription factor 7)
- tbx16 (T-box transcription factor 16)
- tbx6 (T-box transcription factor 6)
- tdgf1 (teratocarcinoma-derived growth factor 1)
- vegfc (vascular endothelial growth factor c)
- wnt4 (wingless-type MMTV integration site family, member 4)
- wnt8-2 (protein Wnt-8a ORF2)
- wnt8a (wingless-type MMTV integration site family, member 8a)
- zmiz2 (zinc finger, MIZ-type containing 2)
